# PMC6547541-13059 2019 1713 MOESM2 ESM.xlsx-PageRank DN-Unnamed 57

Organism: Homo sapiens
Source: Enrichr library Rummagene signatures
Set type: gene sets mined from supplementary tables of open-access papers
Resource: https://rummagene.com/

Labelled down (87):
PRKD2, NR2F6, U2AF2, THRAP3, NFKBIB, PTK2B, TNFRSF1B, NFIA, SMYD3, SRSF9, OVOL1, TNIP2, PATZ1, OTUD7B, PDPK2P, RAB27A, MRTFA, TOP1, RNF41, HSF1, MLLT1, TADA3, SPRED2, SCAP, FZD2,
ZNF513, ZNF219, RUVBL2, SAV1, RNF40, INPPL1, LTF, RBM14, SIX3, OTX1, NPNT, SOX8, ZNF205, TOB2, SCRT2, PDPK1, PINK1, RBM14-RBM4, TET2, SMAD1, NPAS2, NEDD4L, NFKBIL1, RPL7, MAVS,
SMARCD1, RB1CC1, GREM2, SCRT1, FZD5, RLIM, SATB1, TEAD4, SRCAP, MAN2B1, TSPAN8, SMARCB1, MET, VTN, MPV17L2, TAF6, PKIG, TRIM24, NKX6-1, TRIM8, TRADD, NFE2L3, RAF1, PSMB10, NCOA2,
NFYC, ZNF768, REL, NOS1, ZBTB16, SUPT5H, TARS2, SRPK1, SCYL1, TAF11, NUP85, TAF15

Study: PMC6547541
